Organism: Caenorhabditis elegans
Source: WormEnrichr library Anatomic Associations WormBase 2018
Set type: genes associated with an anatomical structure

Genes (9):
bnc-1, unc-6, ace-2, dbl-1, cfi-1, del-1, cho-1, unc-17, pag-3

Gene set: VA8(WBbt:0004653)
